COMPARTMENTS Text-mining Protein Localization Evidence Scores
Organism: Homo sapiens
Source: Harmonizome
gene-cellular compartment co-occurrence scores from text-mining biomedical abstracts

## u4atac snrnp
A ribonucleoprotein complex that contains small nuclear RNA U4atac. (Gene Ontology, GO_0005690)
Genes: NOP56, NOP58

## u11/u12 snrnp
A ribonucleoprotein complex formed by the association of the U11 and U12 small nuclear ribonucleoproteins. (Gene Ontology, GO_0034693)
Genes: RNPC3, SHMT1

## slime layer
A slime layer is an easily removed, diffuse, unorganized layer of extracellular material that surrounds a cell. Specifically this consists mostly of exopolysaccharides, glycoproteins, and glycolipids. (Gene Ontology, GO_0030114)
Genes: LRBA, SERPINF2, TG, TLR4, LYZ, CRP

## chromoplast envelope
The double lipid bilayer enclosing the chromoplast and separating its contents from the rest of the cytoplasm; includes the intermembrane space. (Gene Ontology, GO_0031898)
Genes: GGPS1, ATP5PO, YME1L1, CRYZ, DECR1, PLA2G1B

## f bouton
Synaptic bouton found in the ventral horn of the spinal cord. F boutons range in diameter from 0.5 to 7 um and contain flattened or pleomorphic synaptic vesicles. (Gene Ontology, GO_1990025)
Genes: MLYCD, FAT1, MARCHF7, GAD2, NR3C1

## srebp-scap complex
A protein complex formed by the association of sterol regulatory element binding protein (SREBP) and SREBP-cleavage-activating protein (SCAP) in the ER membrane; in the absence of sterols, the SREBP-SCAP complex is packaged into COPII vesicles and travels to the Golgi apparatus to be processed. (Gene Ontology, GO_0032936)
Genes: INSIG2, INSIG1, SCAP, HMGA1

## intraconoid microtubule
A microtubule located such that it threads through the conoid and projects through the polar ring. (Gene Ontology, GO_0033289)
Genes: TUBA1A

## s bouton
Synaptic bouton found in the ventral horn of the spinal cord. S boutons range in diameter from 0.5 to 8 um and contain spherical synaptic vesicles. (Gene Ontology, GO_1990027)
Genes: FAT1

## sid2-mob1 complex
A protein complex that contains a protein kinase (Sid2 in S. pombe) and its regulatory subunit (Mob1). The Sid2p-Mob1p kinase complex is a component of the septation initiation network in fission yeast (called the mitotic exit network in S. cerevisiae) and is required for cytokinesis. The analogous complex in S. cerevisiae is called Dbf2p-Mob1p complex. (Gene Ontology, GO_0034973)
Genes: STK38

## srebp-scap-insig complex
A protein complex formed by the association of sterol regulatory element binding protein (SREBP), SREBP-cleavage-activating protein (SCAP), and an Insig protein (Insig-1 or Insig-2) in the ER membrane. (Gene Ontology, GO_0032937)
Genes: INSIG1

## hda1 complex
A tetrameric histone deacetylase complex that contains a Class II deacetylase catalytic subunit. In S. cerevisiae it is composed of two Hda1p subunits along with Hda2p and Hda3p. (Gene Ontology, GO_0070823)
Genes: H2AC20, H2AC18, H2AC19

## gemin6-gemin7-unrip complex
A protein complex that contains Gemin6, Gemin7, and unrip (STRAP), and can bind to snRNAs; may play a role in snRNP assembly. (Gene Ontology, GO_0034717)
Genes: GEMIN6, GEMIN5, STRAP, DDX20

## spine mat
A configuration of neuron spines found on ciliary ganglion neurons in the embryonic and adult brain consisting of patches of closely spaced spines lying flat against the soma. (Gene Ontology, GO_0097448)
Genes: DBN1

## sl snrnp
A ribonucleoprotein complex that contains spliced leader (SL) RNA. (Gene Ontology, GO_0071024)
Genes: MAP6D1, MMP10

## u6atac snrnp
A ribonucleoprotein complex that contains small nuclear RNA U6atac. (Gene Ontology, GO_0005691)
Genes: SART3

## septin cap
A faint structure formed of septins found at the leading edge of growth in germ tubes and hyphae in fungal cells growing filamentously. This cap of septins colocalizes with a region of the plasma membrane that is rich in ergosterol. (Gene Ontology, GO_0032159)
Genes: SEPTIN5

## stigma papilla
A plant cell papilla that is part of a stigma papilla cell. (Gene Ontology, GO_0090397)
Genes: GLE1, TCHH, NUP214, SPARC, TSC2, CDH1

## u12 snrnp
A ribonucleoprotein complex that contains small nuclear RNA U12. (Gene Ontology, GO_0005693)
Genes: DHX15, SKAP2

## mad-max-msin3a complex
A transcriptional repressor complex that contains a heterodimer of the bHLH-ZIP proteins Mad and Max, plus mSin3A, a homolog of the yeast Sin3p. (Gene Ontology, GO_0070439)
Genes: HDAC1

## sperm annulus
The ring-like, filamentous structure located at the distal end of the midpiece of the sperm flagellum; the annulus is thought to form a diffusion barrier between the midpiece and the principal piece and serve as a stabilizing structure for tail rigidity. (Gene Ontology, GO_0097227)
Genes: SLC26A8, DNAJB13, SEPTIN12, SEPTIN5, CYP24A1, SEPTIN7

## drm complex
A transcriptional repressor complex that contains the lin-9, lin-35, lin-37, lin-52, lin-53, lin-5is involved in 4-, dpl-1 and efl-1 proteins, and is involved in cell fate specification. (Gene Ontology, GO_0070176)
Genes: RB1

## thioglucosidase complex
A large (200-800 kDa) multiprotein complex formed by 70-kDa and 5-kDa myrosinases, myrosinase- binding proteins (MBPs), MBP-related proteins and myrosinase-associated proteins. The complex has been identified in Brassica napus seeds. (Gene Ontology, GO_0010169)
Genes: ARSH

## res complex
A protein complex that is required for efficient splicing, and prevents leakage of unspliced pre-mRNAs from the nucleus (named for pre-mRNA REtention and Splicing). In Saccharomyces, the complex consists of Ist3p, Bud13p, and Pml1p. (Gene Ontology, GO_0070274)
Genes: BUD13, HFM1

## plastid intermembrane space
The region between the inner and outer lipid bilayers of the plastid envelope. (Gene Ontology, GO_0009529)
Genes: DGKQ, DGKA

## prospore contractile ring
A contractile ring, i.e. a cytoskeletal structure composed of actin filaments and myosin, that forms beneath the plasma membrane of the prospore envelope in meiotic cells in preparation for completing cytokinesis. (Gene Ontology, GO_0032157)
Genes: ANLN, FMN1

## post-spliceosomal complex
A spliceosomal complex that is formed following the second splicing event and contains the spliced product, the excised intron, and three snRNPs, including U5. (Gene Ontology, GO_0071020)
Genes: LSM2

## fibronectin-tissue transglutaminase complex
A protein complex that consists of fibronectin bound to tissue transglutaminase, and is involved in cell adhesion. (Gene Ontology, GO_0071078)
Genes: SDC4, TGM2

## laminin-3 complex
A laminin complex composed of alpha1, beta2 and gamma1 polypeptide chains. (Gene Ontology, GO_0005608)
Genes: LAMB2, LAMA5, LAMA2

## hsluv protease complex
A protein complex that possesses ATP-dependent protease activity; consists of an ATPase large subunit with homology to other ClpX family ATPases and a peptidase small subunit related to the proteasomal beta-subunits of eukaryotes. In the E. coli complex, a double ring-shaped homohexamer of HslV is capped on each side by a ring-shaped HslU homohexamer. (Gene Ontology, GO_0009376)
Genes: CLPX, CCDC62, ARPP21, DNAH8

## bid-bcl-2 complex
A heterodimeric protein complex consisting of BID and BCL-2, members of the Bcl-2 family of anti- and proapoptotic regulators. (Gene Ontology, GO_0097139)
Genes: BAX, CASP9, CASP8, TP53

